TCELL CYTOKINE INDUCED IL2 IL7 IL15ONLY
Homo sapiens, SignatureDB (Staudt laboratory)

Genes (24):
ADAM19, AHR, CCL3, CCL4, CCND2, CDK6, CEACAM1, DUSP5, FLT3LG, GARS1, IL2RA, LIF, LTA, MDFIC, MLLT3, MX1, PARP14, PIM1, PMAIP1, RGS16, TNF, TNFSF10, UPP1, WARS1
